# Lymphoma_Fernandez10_13genes

Organism: Homo sapiens
Source: GeneSigDB
Tissue: Lymphoma
Study organism: Human
Platform: affy_U133Plus2
Source paper: PMID 20124476, SuppTable31

Supplementary Table 3: List of differentially expressed genes between iMCL and cMCL cases

Genes (13):
- SOX11 (SRY-box transcription factor 11)
- AC024270.1
- CNN3 (calponin 3)
- RNGTT (RNA guanylyltransferase and 5'-phosphatase)
- CNR1 (cannabinoid receptor 1)
- HMGB3 (high mobility group box 3)
- FARP1 (FERM, ARH/RhoGEF and pleckstrin domain protein 1)
- SETMAR (SET and mariner transposase domain methyltransferase)
- LGALS3BP (galectin 3 binding protein)
- CDK2AP1 (cyclin dependent kinase 2 associated protein 1)
- CSNK1E (casein kinase 1 epsilon)
- DBN1 (drebrin 1)
- PON2 (paraoxonase 2)
